Organism: Rattus norvegicus
Source: Gene Ontology annotations
Aspect: biological process
Evidence codes: IEA electronic annotation; ISO sequence orthology; ISS sequence or structural similarity

Genes annotated directly (1):
- Wrap53 (WD repeat containing, antisense to TP53): involved in, ISS; IEA; ISO

GO term: telomere formation via telomerase
A cellular process that results in the formation of a telomere at a non-telomeric double-stranded DNA end that involves the activity of a telomerase enzyme.
Identifier: GO:0032203
Parent terms: is a telomere assembly
